7-methylguanosine cap hypermethylation
Danio rerio, Gene Ontology annotations

Hypermethylation of the 7-(mono)methylguanosine (m(7)G) cap structure at the 2' position of the guanosine residue to convert a mono-methylated cap to a 2,2,7-trimethylguanosine cap structure. This type of cap modification occurs on small nuclear RNAs (snRNAs) and small nucleolar RNAs (snoRNAs) and is dependent on prior guanine-N7 methylation.

Identifier: GO:0036261
Synonyms: 2,2,7-trimethylguanosine cap formation; conversion of m(7)G to m(3)G; m(7)G cap hypermethylation; TMG cap formation
Parent terms: is a RNA methylation; is a RNA capping
Aspect: biological process
Evidence codes: IEA electronic annotation

Genes annotated directly (1):
- tgs1 (trimethylguanosine synthase 1): involved in, IEA
